MESP1 (mesoderm posterior bHLH transcription factor 1)
Homo sapiens, ChEA3 tissue library, upper GI

Content: genes co-expressed with the factor in samples of this tissue

Co-expressed genes (300):
RP11-1212A22.7, RP11-530A18.1, RPL21P47, AKR1B1P7, RP11-351O1.3, HMSD, NONOP2, CDH9, DAP3P1, PCDHA14, RP11-289K10.1, RP11-124G5.1, CSNK1A1L, MARCHF11, HMGB1P28, CXXC4, TBC1D30, CNTNAP4, KCNH1, EPHA10, ZFPL1, CAMK1G, TRIM26BP, ASPDH, RPL17P49,
PIRT, PPM1E, RPS3P6, PTH2R, ARSD, GRIK2, NPPA, MYEF2, RP3-514P16.1, TUSC1, NFU1P2, PRORY, RP11-1415C14.3, RPL34P1, CCDC171, C19orf47, AC011380.8, RPS27P25, SLC35A5, DISP3, AC018755.16, DLX2, TLX3, KHDC1L, SPRYD7,
RAB17, HOXB3, ANKRD29, ADAMTS13, RP11-147I3.1, MOAP1, PDLIM5, PMCHL1, DHRS4, WASH5P, SPSB4, CLASP2, NPDC1, RP11-341N2.5, CHRFAM7A, NPM2, DNAJC24, DLGAP2, NOL3, CLDN19, CACNG4, RGS11, AMIGO3, PCDHB18P, UBE2SP2,
OTOA, RP11-475I24.1, PP2D1, HSP90AB6P, FMN2, VSTM2L, ZNF704, DCTN6, SYT1, PPP2R2B, SYN1, GPX1P2, PPP2R5B, B3GALT2, SVOP, SLC48A1, TMTC4, RPS3AP33, FANK1, RPS26P54, GS1-541M1.2, RP11-293G6__B.8, ZNHIT2, FBP1, RPL23AP12,
AFG3L2P1, RPSAP8, AC018463.4, ZNRF2P1, CST8, ETFB, RAB6B, HAGHL, NYAP2, FAXC, RASA3, CEP89, ZFP82, ANAPC13, ALOX15, UNC79, RFPL2, AC062022.1, NOL4, CCDC197, CDKN2D, TOX2, PABPC1L2A, EEF1A1P15, PODXL2,
KALRN, YAF2, CTD-2301A4.3, ADCY1, NR5A2, ABCA3, FRS3, SSBP3, AC010733.5, PARL, VGLL4, AC018738.2, EPHX2, ARL10, PROSER1, TEX10, TRIM11, HSF1, GNG3, FNBP1L, ACAN, SNAP25, NICOL1, FIMP1, RP11-309P22.1,
ZNF771, TMEM81, KIF21A, CADM2, INTS1, UBA3, MARCKSL1, TTLL6, GRAP2, DZANK1, CTU1, ZHX1-C8orf76, BICD1, CENPS, NXNL1, TPPP, RAC3, SLC5A7, LRRC66, AP3B2, TRPM4, COX20, AC005262.4, LRRN2, CLEC17A,
CLIP3, RAB1A, LGALS4, RP11-298C3.2, ARHGAP32, FBRSL1, MATCAP1, SCGB2A1, ZSCAN4, CHMP2A, IGIP, RP1-179P9.3, DIMT1, CCDC88B, MED14, PCDHA12, ABAT, SHB, PHYH, SYCE1L, MEIS1, NUDT13, CASD1, IQCH, KHK,
FGF13, IL17RB, AP000662.9, GRID1, KCNK2, SCN8A, ATCAY, NUMBL, SCG2, DLG2, OAZ2, USP9YP4, AC254952.1, GPRIN1, RHEX, FGF9, FBXL8, MLLT11, AC092610.12, KCNIP4, GLT1D1, SERPINI2, PLA2G5, SATB2, CHN1,
EDC3, ZNF540, RTN3, RASGEF1C, GRK3, ZSCAN21, ZNF580, CELF3, TMT1B, ANKRD36B, TH, PCSK1N, RSPH1, SAMM50, RP11-229P13.27, PTPMT1, ARL6, RNLS, TBX19, RP11-54O7.10, UTP14C, AMN, PTCHD4, ZNF428, ABCD2,
LRRC47, RBM33, HAND2, AC243734.1, ANKDD1A, CFAP184, TSPAN4, PTP4A3, HTR1E, RP11-745A24.2, RPS23P2, RP11-47A17.2, RPSAP61, AC024060.1, RP11-434H6.2, STXBP1, GAL3ST2, MANF, ARPC4, RP11-578F21.6, ZNF965P, SRD5A3P1, URAD, SLC35A1, GSG1L,
TUBA1A, CTB-50E14.5, SPMAP2L, NXPE1, SLC6A7, HIRAP1, RBMXL3, RNASEK-C17orf49, MUC2, FOXE3, BPHL, RP11-241M13.2, PALM, RP11-148O7.2, ELOA2, RP5-998G20.1, BCRP8, AC104073.1, LHX5, SDHDP2, SNAP91, EFNA3, RXFP4, RPL38, SNX29P1
